Organism: Homo sapiens
Source: Harmonizome dataset HuGE Navigator Gene-Phenotype Associations
Set type: phenotype
Association: gene-phenotype associations by automated GWAS curation
Measurement: genetic association by text-mining

Genes (18):
- EXT1 (exostosin glycosyltransferase 1)
- GH1 (growth hormone 1)
- GHR (growth hormone receptor)
- HLA-E (major histocompatibility complex, class I, E)
- HLA-G (major histocompatibility complex, class I, G)
- IGF1 (insulin like growth factor 1)
- IGF1R (insulin like growth factor 1 receptor)
- IGFBP3 (insulin like growth factor binding protein 3)
- INS (insulin)
- LEP (leptin)
- LEPR (leptin receptor)
- MAPK1 (mitogen-activated protein kinase 1)
- MAPK3 (mitogen-activated protein kinase 3)
- NPR2 (natriuretic peptide receptor 2)
- PPARG (peroxisome proliferator activated receptor gamma)
- STAT5A (signal transducer and activator of transcription 5A)
- STAT5B (signal transducer and activator of transcription 5B)
- VDR (vitamin D receptor)

Gene list: Dwarfism
A severe degree of short stature, more than -4 SD from the mean corrected for age and sex. (Human Phenotype Ontology, HP_0003510)
